Organism: Homo sapiens
Source: Human Phenotype Ontology gene annotations

Genes with this phenotype in their diseases (1):
- SUMF1 (sulfatase modifying factor 1): Multiple sulfatase deficiency (ORPHA:585, very frequent); mucosulfatidosis (OMIM:272200)

Phenotype: Rapid neurologic deterioration
Loss of neurological function in a time frame that is considered relatively quick, for instance, loss of a develomental milestone or substantial exacerbation of neurological complications such as seizures or feeding difficulties within a few months.
Identifier: HP:0007307
Parent terms: is a Progressive neurologic deterioration
